Organism: Rattus norvegicus
Source: Rat Genome Database disease ontology annotations
Evidence codes: ISO sequence orthology

Genes annotated directly (5):
- Alg10 (ALG10, alpha-1,2-glucosyltransferase): ISO from ClinVar
- Kcnh2 (potassium voltage-gated channel subfamily H member 2): ISO from CTD; ISO from OMIM; ISO from ClinVar PMID:10086971; 2 more
- Lrp12 (LDL receptor related protein 12): ISO from ClinVar PMID:25741868
- Scn5a (sodium voltage-gated channel alpha subunit 5): ISO from ClinVar PMID:18378609
- Snta1 (syntrophin, alpha 1): ISO from ClinVar

Disease: long QT syndrome 2
A long QT syndrome that has material basis in dominant inheritance of mutation in the KCNH2 gene on chromosome 7q36.1.
Identifier: DOID:0110645
Synonyms: KCNH2-RELATED LONG QT SYNDROME; LONG QT SYNDROME, BRADYCARDIA-INDUCED; LQT2
Parent terms: is a autosomal dominant disease; is a digenic disease; is a long QT syndrome
